Formation of the ternary complex and subsequently the 43S complex
Homo sapiens, miEAA, miRPathDB Reactome mature

microRNAs (18):
hsa-let-7a-5p, hsa-miR-100-5p, hsa-miR-1250-5p, hsa-miR-1296-5p, hsa-miR-16-5p, hsa-miR-18a-3p, hsa-miR-22-3p, hsa-miR-222-3p, hsa-miR-331-3p, hsa-miR-425-5p, hsa-miR-4477a, hsa-miR-484, hsa-miR-488-3p, hsa-miR-615-3p, hsa-miR-652-3p, hsa-miR-653-5p, hsa-miR-92a-3p, hsa-miR-99a-5p
